autosomal recessive spinocerebellar ataxia 19
Danio rerio, Alliance of Genome Resources disease annotations

An autosomal recessive cerebellar ataxia that is characterized by postnatal onset of severe progressive sensorineural hearing loss and progressive cerebellar ataxia and that has material basis in homozygous mutation in the SLC9A1 gene on chromosome 1p36.

Identifier: DOID:0080065
Synonyms: Lichtenstein-Knorr syndrome; LIKNS; SCAR19
Parent terms: is a autosomal recessive cerebellar ataxia; is a sensorineural hearing loss; is a primary cerebellar degeneration
Evidence codes: IEA electronic annotation

Associated genes (2):
- slc9a1b (solute carrier family 9 member A1b): implicated via orthology, IEA based on SLC9A1 (Hsa)
- slc9a1a (solute carrier family 9 member A1a): implicated via orthology, IEA based on SLC9A1 (Hsa)
